# retinitis pigmentosa 41

Organism: Homo sapiens
Source: GenCC gene-disease validity submissions

Genes (1):
- PROM1 (prominin 1): strong (autosomal recessive, Labcorp Genetics (formerly Invitae)) PMID:17605048 PMID:23105016; definitive (autosomal recessive, G2P); strong (autosomal recessive, PanelApp Australia) PMID:10587575 PMID:17605048

Identifier: MONDO:0012796
